Organism: Homo sapiens
Source: Harmonizome dataset HMDB Metabolites of Enzymes
Set type: metabolite
Association: protein-metabolite associations by manual literature curation
Measurement: association by literature curation

Genes (108):
- AGK (acylglycerol kinase)
- AKAP13 (A-kinase anchoring protein 13)
- ARAF (A-Raf proto-oncogene, serine/threonine kinase)
- ARHGAP29 (Rho GTPase activating protein 29)
- ARHGAP45 (Rho GTPase activating protein 45)
- ARHGEF2 (Rho/Rac guanine nucleotide exchange factor 2)
- ARHGEF28 (Rho guanine nucleotide exchange factor 28)
- AWAT1 (acyl-CoA wax alcohol acyltransferase 1)
- AWAT2 (acyl-CoA wax alcohol acyltransferase 2)
- BRAF (B-Raf proto-oncogene, serine/threonine kinase)
- CDC42BPA (CDC42 binding protein kinase alpha)
- CDC42BPB (CDC42 binding protein kinase beta)
- CDC42BPG (CDC42 binding protein kinase gamma)
- CDIPT (CDP-diacylglycerol--inositol 3-phosphatidyltransferase)
- CDS1 (CDP-diacylglycerol synthase 1)
- CDS2 (CDP-diacylglycerol synthase 2)
- CEL (carboxyl ester lipase)
- CHPT1 (choline phosphotransferase 1)
- CIT (citron rho-interacting serine/threonine kinase)
- DAGLA (diacylglycerol lipase alpha)
- DAGLB (diacylglycerol lipase beta)
- DEF8 (differentially expressed in FDCP 8 homolog)
- DGAT1 (diacylglycerol O-acyltransferase 1)
- DGAT2 (diacylglycerol O-acyltransferase 2)
- DGAT2L6 (diacylglycerol O-acyltransferase 2 like 6)
- DGKA (diacylglycerol kinase alpha)
- DGKB (diacylglycerol kinase beta)
- DGKD (diacylglycerol kinase delta)
- DGKE (diacylglycerol kinase epsilon)
- DGKG (diacylglycerol kinase gamma)
- DGKH (diacylglycerol kinase eta)
- DGKI (diacylglycerol kinase iota)
- DGKK (diacylglycerol kinase kappa)
- DGKQ (diacylglycerol kinase theta)
- GAL3ST1 (galactose-3-O-sulfotransferase 1)
- GMIP (GEM interacting protein)
- KSR1 (kinase suppressor of ras 1)
- KSR2 (kinase suppressor of ras 2)
- LIPC (lipase C, hepatic type)
- LIPE (lipase E, hormone sensitive type)
- LIPF (lipase F, gastric type)
- LIPG (lipase G, endothelial type)
- LPL (lipoprotein lipase)
- MOGAT1 (monoacylglycerol O-acyltransferase 1)
- MOGAT2 (monoacylglycerol O-acyltransferase 2)
- MOGAT3 (monoacylglycerol O-acyltransferase 3)
- MYO9B (myosin IXB)
- PCYT1A (phosphate cytidylyltransferase 1A, choline)
- PGS1 (phosphatidylglycerophosphate synthase 1)
- PITPNM1 (phosphatidylinositol transfer protein membrane associated 1)
- PLCB1 (phospholipase C beta 1)
- PLCB2 (phospholipase C beta 2)
- PLCB3 (phospholipase C beta 3)
- PLCB4 (phospholipase C beta 4)
- PLCD1 (phospholipase C delta 1)
- PLCD3 (phospholipase C delta 3)
- PLCD4 (phospholipase C delta 4)
- PLCE1 (phospholipase C epsilon 1)
- PLCG1 (phospholipase C gamma 1)
- PLCG2 (phospholipase C gamma 2)
- PLCH1 (phospholipase C eta 1)
- PLCH2 (phospholipase C eta 2)
- PLCZ1 (phospholipase C zeta 1)
- PLEKHM1 (pleckstrin homology and RUN domain containing M1)
- PLEKHM3 (pleckstrin homology domain containing M3)
- PLPP1 (phospholipid phosphatase 1)
- PLPP2 (phospholipid phosphatase 2)
- PLPP3 (phospholipid phosphatase 3)
- PNLIP (pancreatic lipase)
- PNLIPRP1 (pancreatic lipase related protein 1)
- PNLIPRP2 (pancreatic lipase related protein 2 (gene/pseudogene))
- PNLIPRP3 (pancreatic lipase related protein 3)
- PNPLA2 (patatin like domain 2, triacylglycerol lipase)
- PNPLA3 (patatin like domain 3, 1-acylglycerol-3-phosphate O-acyltransferase)
- PNPLA4 (patatin like domain 4, phospholipase and triacylglycerol lipase)
- PRKCA (protein kinase C alpha)
- PRKCB (protein kinase C beta)
- PRKCD (protein kinase C delta)
- PRKCE (protein kinase C epsilon)
- PRKCG (protein kinase C gamma)
- PRKCH (protein kinase C eta)
- PRKCI (protein kinase C iota)
- PRKCQ (protein kinase C theta)
- PRKCZ (protein kinase C zeta)
- PRKD1 (protein kinase D1)
- PRKD2 (protein kinase D2)
- PRKD3 (protein kinase D3)
- RAF1 (Raf-1 proto-oncogene, serine/threonine kinase)
- RAPGEF2 (Rap guanine nucleotide exchange factor 2)
- RASGRP1 (RAS guanyl releasing protein 1)
- RASGRP2 (RAS guanyl releasing protein 2)
- RASGRP4 (RAS guanyl releasing protein 4)
- RASSF1 (Ras association domain family member 1)
- ROCK1 (Rho associated coiled-coil containing protein kinase 1)
- ROCK2 (Rho associated coiled-coil containing protein kinase 2)
- SGMS1 (sphingomyelin synthase 1)
- SGMS2 (sphingomyelin synthase 2)
- SLC27A1 (solute carrier family 27 member 1)
- STAC3 (SH3 and cysteine rich domain 3)
- TNS2 (tensin 2)
- TRPC3 (transient receptor potential cation channel subfamily C member 3)
- TRPC6 (transient receptor potential cation channel subfamily C member 6)
- TRPC7 (transient receptor potential cation channel subfamily C member 7)
- UNC13A (unc-13 homolog A)
- UNC13B (unc-13 homolog B)
- UNC13C (unc-13 homolog C)
- VAV2 (vav guanine nucleotide exchange factor 2)
- VAV3 (vav guanine nucleotide exchange factor 3)

Set: DG(16:1n7/0:0/20:4n3)
Link: http://www.hmdb.ca/metabolites/HMDB56173
